Ebstein-Bezieau neurodevelopmental syndrome
Homo sapiens, Alliance of Genome Resources disease annotations

A autosomal dominant intellectual developmental disorder characterized by neurodevelopmental delay, intellectual disability, and varying congenital malformations, most commonly skeletal and cardiac, that has material basis in heterozygous mutation in the PSMC3 gene on chromosome 11p13.

Identifier: DOID:0070693
Parent terms: is a autosomal dominant intellectual developmental disorder
Evidence codes: IAGP association of genotype and phenotype

Associated genes (1):
- PSMC3 (proteasome 26S subunit, ATPase 3): implicated, IAGP
